Organism: Homo sapiens
Source: Harmonizome dataset ENCODE Transcription Factor Binding Site Profiles (part 3 of 3)
Set type: transcription factor binding site profile
Association: gene-transcription factor binding site profile associations by binding of transcription factor near transcription start site of gene in cell line
Measurement: transcription factor DNA-binding by ChIP-seq

Genes, continued:
PRMT6 PRMT7 PRMT8 PRMT9 PROK2 PROS1 PROSER2 PRP4K PRPF18 PRPF38A PRPF39 PRPF4 PRPF40B PRPF6 PRPH PRPS1L1 PRPSAP1 PRPSAP2 PRR12 PRR14 PRR15 PRR16 PRR18 PRR19 PRR35
PRR9 PRRG1 PRRT1 PRRT2 PRRT3 PRRT4 PRSS12 PRSS22 PRSS30P PRSS35 PRSS8 PRTFDC1 PRXL2A PRXL2B PRXL2C PSAT1 PSD PSEN1 PSENEN PSMA1 PSMA2 PSMA3 PSMA4 PSMA5 PSMA6
PSMA7 PSMB3 PSMC4 PSMD12 PSMD3 PSMD6 PSMD9 PSME1 PSMG1 PSMG2 PSMG4 PSPH PSRC1 PSTPIP2 PTAR1 PTBP1 PTBP3 PTCH2 PTCHD1 PTCHD4 PTEN PTER PTGER2 PTGER3 PTGER4
PTGES PTGES2 PTGES3 PTGFR PTGIS PTGR1 PTGR2 PTGR3 PTGS2 PTH2 PTH2R PTHLH PTK2 PTK2B PTK6 PTK7 PTMA PTMS PTOV1 PTP4A2 PTPDC1 PTPMT1 PTPN1 PTPN12 PTPN13
PTPN14 PTPN18 PTPN2 PTPN21 PTPN23 PTPN4 PTPN5 PTPN6 PTPRD PTPRJ PTPRK PTPRO PTPRT PTRH2 PTTG2 PTX3 PUF60 PUM1 PURA PUS1 PUS10 PUS7 PUS7L PUSL1 PVALEF
PWP1 PWP2 PXDC1 PXDN PXK PXMP2 PXMP4 PXT1 PXYLP1 PYCARD PYCR3 PYDC1 PYGB PYGL PYGM PYGO2 PYY QKI QRFPR QRICH1 QSER1 QSOX2 QTGAL QTMAN QTRT1
RAB10 RAB11A RAB11FIP3 RAB11FIP5 RAB15 RAB18 RAB19 RAB20 RAB23 RAB26 RAB28 RAB29 RAB31 RAB33A RAB33B RAB34 RAB37 RAB38 RAB39A RAB3A RAB3IP RAB40B RAB42 RAB43 RAB4A
RAB4B RAB4B-EGLN2 RAB5A RAB6A RAB6B RAB6C RAB6D RABEP1 RABEPK RABGAP1 RABGAP1L RABIF RAC3 RACGAP1 RAD23B RAD50 RAD51AP2 RAD51D RAD51L3-RFFL RAD52 RAET1G RAET1L RAI1 RAI14 RALA
RALB RALBP1 RALGAPB RALGPS2 RALYL RAN RANBP17 RANBP9 RANGAP1 RAP1B RAP1GDS1 RAP2A RAP2B RAPGEF6 RARG RARRES1 RARRES2 RASA1 RASA2 RASA4CP RASAL2 RASD1 RASD2 RASEF RASGEF1A
RASGEF1B RASGEF1C RASGRF2 RASGRP1 RASGRP2 RASIP1 RASL11A RASSF1 RASSF10 RASSF2 RASSF3 RASSF8 RAVER1 RAVER2 RB1 RB1CC1 RBBP4 RBBP5 RBBP6 RBBP8 RBBP8NL RBFA RBFOX2 RBL2 RBM10
RBM12 RBM15 RBM19 RBM20 RBM24 RBM27 RBM3 RBM38 RBM39 RBM43 RBM45 RBM47 RBM4B RBM6 RBM7 RBM8A RBMS1 RBMXL1 RBMY1F RBMY2FP RBP4 RBP7 RBPJ RBPJL RBPMS
RBPMS2 RBX1 RCAN1 RCAN2 RCAN3 RCAN3AS RCBTB1 RCBTB2 RCC1L RCC2 RCL1 RCN3 RCOR1 RCOR2 RCSD1 RDH14 RDH5 RDX RECQL4 REEP1 REEP2 REEP3 REEP4 REEP5 REL
RELA RELL1 RELN RELT REM2 REP15 REPIN1 RERE RERG RESF1 RESP18 RETREG1 RETREG2 RETREG3 REV1 REV3L REX1BD REXO2 RFC3 RFESD RFFL RFK RFPL2 RFX2 RFX3
RFX4 RFX6 RFXANK RFXAP RGL1 RGL2 RGL3 RGMB RGS11 RGS17 RGS19 RGS22 RGS6 RGS7 RGS7BP RGS9BP RHBDD1 RHBDD3 RHBDL1 RHBDL3 RHEB RHEBL1 RHOA RHOB RHOBTB3
RHOF RHOQ RHPN1 RHPN1-AS1 RHPN2 RIC1 RIC3 RIC8A RICTOR RILP RILPL2 RIMKLA RIMKLB RIMS2 RING1 RINT1 RIOK1 RIOX1 RIPK2 RIPK3 RIPOR1 RIPPLY2 RIPPLY3 RLIG1 RMC1
RMP64 RMRP RNASE10 RNASE4 RNASEH1 RNASEH2A RNASEH2B RNASEH2C RNASET2 RND2 RND3 RNF103 RNF125 RNF126 RNF13 RNF130 RNF135 RNF138P1 RNF144A RNF144B RNF145 RNF146 RNF149 RNF150 RNF157
RNF166 RNF168 RNF170 RNF180 RNF182 RNF185 RNF186 RNF187 RNF19A RNF19B RNF2 RNF207 RNF212 RNF213 RNF214 RNF216P1 RNF217-AS1 RNF220 RNF224 RNF24 RNF34 RNF38 RNF39 RNF43 RNF6
RNF7 RNFT1 RNGTT RNH1 RNMT RNPC3 RNPEP RNPEPL1 RNPS1 RNU11 RNU12 RNU6ATAC ROBO1 ROBO2 ROBO3 ROCK1 ROCK1P1 ROCK2 ROM1 ROR1 ROR2 RORB RP2 RP9P RPA2
RPAP2 RPGRIP1L RPL10 RPL10A RPL15 RPL18A RPL22L1 RPL23A RPL26 RPL27 RPL36AL RPL39L RPL5 RPN2 RPP25L RPP40 RPPH1 RPRD1A RPRM RPRML RPS10 RPS10-NUDT3 RPS11 RPS13 RPS14
RPS19 RPS24 RPS27L RPS5 RPS6 RPS6KA2 RPS6KA3 RPS6KA5 RPS6KA6 RPSA RRAD RRAGD RRAS RREB1 RRM1 RRM2 RRM2B RRN3P3 RRP1 RRP12 RRP7BP RRP8 RSBN1 RSBN1L RSF1
RSL1D1 RSPO2 RSPO3 RSRC1 RSU1 RTBDN RTCB RTKN RTKN2 RTL10 RTL5 RTL8A RTL8C RTN1 RTN2 RTN3 RTN4 RTN4R RTN4RL1 RTN4RL2 RTP2 RUBCN RUBCNL RUFY1 RUFY2
RUNDC3B RUNX1-IT1 RUNX1T1 RUSC1 RUSC1-AS1 RUSC2 RUVBL2 RWDD1 RWDD2A RWDD4 RXFP3 RXYLT1 RYBP S100A16 S100A5 S100PBP S1PR1 S1PR2 S1PR3 S1PR5 SAAL1 SAC3D1 SACK1B SACK1E SAFB
SAFB2 SALL1 SAMD1 SAMD10 SAMD11 SAMD12 SAMD12-AS1 SAMD13 SAMD14 SAMD15 SAMD4A SAMD4B SAMD5 SAMM50 SANBR SAP130 SAP30 SAP30L SAPCD2 SAR1A SARM1 SART1 SASH1 SAXO1 SBF1
SBF2 SBK1 SBSPON SCAF1 SCAF11 SCAF4 SCAF8 SCAMP1 SCAMP3 SCAMP4 SCARB2 SCARF2 SCARNA17 SCARNA2 SCCPDH SCD SCD5 SCG3 SCGB1C1 SCGB3A1 SCIN SCLT1 SCLY SCML1 SCML2
SCN1B SCN2B SCN3B SCN4B SCN8A SCN9A SCNM1 SCNN1A SCNN1B SCO2 SCP2 SCRG1 SCRIB SCRN3 SCRT2 SCTR SDC1 SDC2 SDC3 SDCCAG8 SDF2 SDHA SDHAF1 SDHAF3 SDHAF4
SDHAP3 SDHB SDHD SDK2 SDR16C5 SEC11C SEC14L6 SEC22C SEC24A SEC24B SEC24B-AS1 SEC31A SEC31B SEC61A1 SEC61B SEC63 SECTM1 SEH1L SEL1L SEL1L3 SELENOF SELENOH SELENOI SELENOM SELENOV
SELENOW SEMA4C SEMA4F SEMA5A SEMA6A SEMA6C SEMA6D SENP3 SENP3-EIF4A1 SENP7 SEPHS1 SEPTIN10 SEPTIN2 SEPTIN3 SEPTIN6 SEPTIN7 SEPTIN8 SEPTIN9 SERAC1 SERBP1 SERF2 SERF2-C15ORF63 SERHL2 SERINC3 SERP1
SERP2 SERPINA12 SERPINB6 SERPINE3 SERPING1 SERTAD1 SERTAD2 SERTAD3 SERTAD4 SERTAD4-AS1 SERTM1 SESN3 SESTD1 SETBP1 SETD1A SETD2 SETD3 SETMAR SEZ6L SEZ6L2 SF3A2 SF3A3 SF3B1 SF3B2 SFI1
SFMBT1 SFN SFSWAP SFT2D1 SFTA3 SFTPC SFXN2 SFXN3 SFXN4 SGCZ SGF29 SGK3 SGMS2 SGO1 SGPL1 SGPP1 SGPP2 SGSM2 SGSM3 SGTB SH2B1 SH2B2 SH2B3 SH3BGRL2 SH3BGRL3
SH3GL2 SH3GL3 SH3GLB1 SH3KBP1 SH3RF3 SHANK1 SHANK3 SHC1 SHC2 SHC3 SHC4 SHD SHE SHISA2 SHISA3 SHISA6 SHISA7 SHISA8 SHISAL2A SHISAL2B SHKBP1 SHLD2 SHOC2 SHOX2 SHPRH
SHQ1 SHROOM1 SHROOM2 SHTN1 SIAH2 SIDT1 SIGIRR SIK1 SIK2 SIK3 SINHCAF SIRAL2 SIRPA SIRT2 SIRT4 SIRT5 SIVA1 SIX2 SIX3 SIX4 SIX5 SIX6 SKA3 SKAP2 SKIDA1
SKIL SKP2 SLBP SLC10A3 SLC10A4 SLC10A7 SLC12A2 SLC12A4 SLC12A9 SLC13A5 SLC15A1 SLC15A3 SLC16A1 SLC16A10 SLC16A11 SLC16A13 SLC16A14 SLC16A3 SLC16A6 SLC16A8 SLC16A9 SLC17A7 SLC17A9 SLC18A2 SLC19A1
SLC1A1 SLC1A4 SLC20A1 SLC20A2 SLC22A15 SLC22A23 SLC22A3 SLC24A2 SLC24A3 SLC24A4 SLC25A10 SLC25A12 SLC25A17 SLC25A19 SLC25A21 SLC25A22 SLC25A23 SLC25A24 SLC25A28 SLC25A29 SLC25A30 SLC25A32 SLC25A33 SLC25A34 SLC25A39
SLC25A4 SLC25A40 SLC25A45 SLC25A48 SLC25A6 SLC26A10P SLC26A2 SLC26A4 SLC26A5 SLC26A8 SLC27A1 SLC27A2 SLC27A4 SLC27A6 SLC29A2 SLC29A4 SLC2A1 SLC2A11 SLC2A13 SLC2A4 SLC2A4RG SLC2A8 SLC30A1 SLC30A10 SLC30A2
SLC30A3 SLC30A5 SLC30A6 SLC30A7 SLC32A1 SLC33A1 SLC33A2 SLC34A2 SLC34A3 SLC35A1 SLC35A3 SLC35A4 SLC35B3 SLC35C1 SLC35E4 SLC35F1 SLC35F2 SLC35G1 SLC35G2 SLC36A1 SLC36A4 SLC38A1 SLC38A2 SLC38A5 SLC38A6
SLC39A1 SLC39A11 SLC39A14 SLC39A2 SLC39A6 SLC39A8 SLC40A1 SLC43A1 SLC43A2 SLC44A1 SLC46A1 SLC46A2 SLC46A3 SLC47A1 SLC49A4 SLC4A10 SLC4A11 SLC4A2 SLC4A4 SLC50A1 SLC52A2 SLC5A6 SLC5A8 SLC66A1 SLC66A1LP
SLC66A2 SLC66A3 SLC67A2 SLC68A1 SLC6A1 SLC6A11 SLC6A12 SLC6A15 SLC6A4 SLC6A5 SLC6A7 SLC6A9 SLC71A1 SLC7A1 SLC7A10 SLC7A14 SLC7A2 SLC7A5 SLC7A5P2 SLC7A6 SLC7A6OS SLC8A2 SLC8A3 SLC9A2 SLC9A3
SLC9A3-OT1 SLC9A5 SLC9A7 SLC9A8 SLC9B2 SLC9D1 SLCO4A1 SLF1 SLFN11 SLFN13 SLIT1 SLIT2 SLITRK1 SLITRK2 SLITRK3 SLITRK4 SLITRK5 SLK SLTM SLX4IP SLX9 SMAD1 SMAD3 SMAD7 SMAD9
SMAGP SMARCA1 SMARCA4 SMARCD3 SMC5 SMCHD1 SMCO4 SMG7 SMG7-AS1 SMG9 SMIM12 SMIM13 SMIM14 SMIM15 SMIM19 SMIM3 SMIM43 SMIM7 SMOC1 SMOC2 SMPD2 SMPD3 SMPDL3A SMS SMTNL2
SMURF1 SMYD3 SMYD5 SNAI1 SNAI3 SNAP25 SNAP29 SNAP91 SNAPC2 SNAPC4 SNCA SNCB SND1 SNF8 SNHG12 SNHG29 SNHG32 SNHG5 SNHG7 SNORA14B SNORA16A SNORA17A SNORA44 SNORA57 SNORA80A
SNORA80B SNORA84 SNORD115-10 SNORD115-43 SNORD116-17 SNORD116-18 SNORD116-19 SNORD1C SNORD35B SNORD37 SNORD42B SNORD48 SNORD49A SNORD49B SNORD50A SNORD50B SNORD83A SNORD83B SNRNP25 SNRNP70 SNRPE SNTA1 SNTB1 SNTB2 SNTG1
SNU13 SNX10 SNX11 SNX14 SNX16 SNX17 SNX2 SNX25 SNX29P2 SNX30 SNX31 SNX32 SNX33 SNX5 SNX6 SNX7 SNX8 SNX9 SOAT1 SOAT2 SOBP SOCS2 SOCS3 SOCS4 SOCS6
SOCS7 SOD1 SOHLH2 SORCS1 SORCS2 SOS1 SOS2 SOWAHA SOWAHC SOWAHD SOX12 SOX15 SOX17 SOX18 SOX2 SOX21 SOX3 SOX5 SOX7 SOX8 SOX9 SP3 SP4 SP5 SP7
SP8 SP9 SPA17 SPACA7 SPACA9 SPAG5 SPAG5-AS1 SPAG6 SPAG9 SPAST SPATA17 SPATA18 SPATA2 SPATA20 SPATA2L SPATA31G1 SPATA6L SPATS2 SPATS2L SPCS3 SPDL1 SPECC1 SPEF2 SPEG SPEN
SPEN-AS1 SPG11 SPG21 SPG7 SPHK1 SPHKAP SPIB SPICE1 SPIN1 SPIN3 SPINDOC SPIRE1 SPIRE2 SPMAP1 SPNS2 SPOCK1 SPOCK2 SPOCK3 SPPL2B SPPL3 SPRED2 SPRY1 SPRY2 SPRYD7 SPSB1
SPSB3 SPTAN1 SPTBN1 SPTBN4 SPTLC2 SPTSSA SPTSSB SPX SQLE SRA1 SRCAP SRCIN1 SRD5A1 SRD5A2 SRD5A3 SREBF2 SREK1 SRGAP1 SRM SRP54 SRP68 SRPK1 SRPK2 SRRM1 SRRM2
SRRT SRSF1 SRSF10 SRSF12 SRSF2 SRSF4 SRSF7 SRSF8 SRSF9 SRXN1 SS18 SS18L1 SSBP1 SSBP2 SSBP4 SSC5D SSH1 SSH3 SSPN SSPOP SSR1 SSRP1 SSTR1 SSTR2 SSTR3
SSX2IP ST13 ST14 ST20 ST20-AS1 ST20-MTHFS ST3GAL1 ST3GAL2 ST3GAL3 ST3GAL4 ST3GAL6 ST6GAL1 ST6GAL2 ST6GALNAC2 ST6GALNAC4 ST6GALNAC6 ST7 ST7-AS1 ST7-OT4 ST8SIA1 ST8SIA3 ST8SIA6 STAC STAC2 STAG1
STAG2 STAMBPL1 STAR STARD10 STARD13 STARD3NL STARD4 STARD7 STAT1 STAT3 STAT4 STAT5A STAU2 STBD1 STC2 STEAP2 STIM2 STIMATE STIMATE-MUSTN1 STK10 STK11 STK17A STK24 STK3 STK32B
STK4 STK40 STKLD1 STMN1 STMN2 STMN3 STOML2 STON2 STOX2 STRA13 STRADB STRBP STRN STT3A STT3B STUB1 STX10 STX11 STX12 STX16 STX16-NPEPL1 STX17 STX3 STX5 STXBP1
STXBP5 STXBP5L STXBP6 STYX STYXL1 SUCLG1 SUGT1 SUGT1P3 SULF2 SUN1 SUN2 SUPT16H SUPT3H SUPT6H SURF4 SUSD1 SUSD3 SUSD4 SUSD5 SUV39H2 SV2B SV2C SVEP1 SVIL SVIP
SVOP SWI5 SYBU SYCE2 SYDE2 SYK SYNC SYNCRIP SYNDIG1 SYNE1 SYNE2 SYNGAP1 SYNGR1 SYNGR3 SYNJ1 SYNJ2 SYNM SYPL1 SYPL2 SYT1 SYT10 SYT12 SYT14 SYT16 SYT17
SYT3 SYT5 SYT9 SYTL4 SZRD1 TAB1 TAC1 TACC3 TACR1 TACR3 TACSTD2 TAF11 TAF13 TAF1C TAF1D TAF4B TAF5L TAF6L TAFA2 TAFA3 TAFA4 TAGLN TAGLN2 TAL1 TAMALIN
TAMM41 TAOK1 TAOK3 TARBP1 TARBP2 TARS1 TARS3 TAS1R1 TAS2R38 TASOR TAX1BP1 TBC1D1 TBC1D10A TBC1D10B TBC1D12 TBC1D14 TBC1D16 TBC1D17 TBC1D19 TBC1D2 TBC1D2B TBC1D3 TBC1D30 TBC1D31 TBC1D3F
TBC1D4 TBC1D5 TBC1D8 TBC1D8B TBC1D9 TBCA TBCB TBCC TBCD TBCK TBK1 TBKBP1 TBL1X TBL1XR1 TBL1Y TBL2 TBX15 TBX18 TBX20 TBX21 TBX6 TBXA2R TBXAS1 TBXT TCAF1
TCEA1 TCEAL9 TCEANC TCERG1L TCF21 TCF24 TCF25 TCF3 TCF7L1 TCF7L2 TCHP TCL1B TCOF1 TCP11L1 TCP11L2 TCTA TDG TDP2 TDRD10 TDRD3 TEAD1 TEAD3 TEAD4 TECPR2 TEF
TEN1 TEN1-CDK3 TENT4B TENT5A TEP1 TERC TERF2IP TERT TESC TESK1 TESK2 TESMIN TET1 TET2 TEX10 TEX19 TEX26 TEX30 TFAP2A TFAP2C TFAP2D TFAP2E TFAP4 TFB1M TFB2M
TFCP2 TFCP2L1 TFDP1 TFEB TFG TFIP11 TFPI2 TFRC TGFA TGFB1 TGFB2 TGIF2 TGIF2-RAB5IF TGS1 THAP1 THAP11 THAP2 THAP4 THAP8 THAP9 THBS3 THBS4 THEM6 THEMIS2 THNSL1
THOC2 THOC6 THRA THRB THSD1 THSD1P1 THSD7A THUMPD2 TIAM1 TICAM1 TICAM2 TICRR TIFA TIGD2 TIGD3 TIGD4 TIGD5 TIGD7 TIMCC TIMELESS TIMM17A TIMM21 TIMM22 TIMM50 TIMM8B
TIMM9 TINAGL1 TIPARP TIPARP-AS1 TIRAP TJAP1 TJP1 TK1 TKFC TLCD1 TLCD2 TLCD3A TLCD3B TLCD4-RWDD3 TLE2 TLL1 TLL2 TLNRD1 TLR2 TLR5 TLR9 TLX2 TM2D1 TM2D2 TM2D3
TM7SF2 TM7SF3 TMA16 TMC7 TMCC1 TMCC3 TMCO4 TMCO6 TMED1 TMED2 TMED3 TMED5 TMED7 TMED7-TICAM2 TMED8 TMEFF1 TMEFF2 TMEM101 TMEM106A TMEM106B TMEM117 TMEM120B TMEM123 TMEM126A TMEM127
TMEM129 TMEM130 TMEM131 TMEM132C TMEM134 TMEM144 TMEM145 TMEM147 TMEM150A TMEM150C TMEM158 TMEM161A TMEM161B TMEM163 TMEM164 TMEM167B TMEM168 TMEM17 TMEM170A TMEM170B TMEM175 TMEM176A TMEM176B TMEM178A TMEM18
TMEM181 TMEM185B TMEM190 TMEM196 TMEM198B TMEM200B TMEM201 TMEM205 TMEM208 TMEM209 TMEM214 TMEM219 TMEM220 TMEM221 TMEM229A TMEM230 TMEM235 TMEM237 TMEM240 TMEM242 TMEM243 TMEM245 TMEM248 TMEM255A TMEM256
TMEM256-PLSCR3 TMEM259 TMEM26 TMEM260 TMEM263 TMEM266 TMEM267 TMEM268 TMEM272 TMEM35B TMEM38A TMEM38B TMEM39B TMEM41B TMEM44 TMEM45B TMEM50B TMEM54 TMEM60 TMEM63A TMEM63B TMEM63C TMEM64 TMEM65 TMEM68
TMEM70 TMEM74B TMEM87B TMEM88 TMEM8B TMEM97 TMEM98 TMEM9B TMOD2 TMOD3 TMPO TMPPE TMSB10 TMTC1 TMTC2 TMTC4 TMUB1 TMX1 TNC TNFAIP1 TNFAIP2 TNFAIP3 TNFAIP8 TNFRSF10A TNFRSF10A-DT
TNFRSF10C TNFRSF10D TNFRSF11A TNFRSF18 TNFRSF1B TNFRSF21 TNFRSF8 TNFRSF9 TNFSF12 TNFSF12-TNFSF13 TNFSF13B TNFSF15 TNFSF9 TNIP2 TNK2 TNKS2 TNNC1 TNPO1 TNRC6B TNS2 TNS3 TOB1 TOB2 TOE1 TOM1L2
TOMM20 TOMM20L TOMM5 TOP2B TOP6BL TOPORS TOR1AIP1 TOR2A TOR4A TOX TOX2 TP53 TP53I13 TP53INP2 TP53TG1 TP73 TPBG TPCN2 TPD52 TPD52L1 TPD52L2 TPGS2 TPI1 TPK1 TPM2
TPMT TPPP3 TPR TPRA1 TPRN TPST2 TPT1 TRA2B TRABD2A TRAF1 TRAF2 TRAF3 TRAF3IP2-AS1 TRAF4 TRAK2 TRAM1 TRANK1 TRAP1 TRAPPC1 TRAPPC10 TRAPPC11 TRAPPC12 TRAPPC2 TRAPPC3L TRAPPC5
TRAPPC6A TRAPPC6B TRAPPC8 TRAPPC9 TRDMT1 TRERF1 TREX1 TRH TRHDE TRIB1 TRIL TRIM11 TRIM13 TRIM14 TRIM17 TRIM2 TRIM24 TRIM25 TRIM28 TRIM3 TRIM33 TRIM35 TRIM36 TRIM37 TRIM41
TRIM44 TRIM45 TRIM46 TRIM47 TRIM5 TRIM52 TRIM56 TRIM59 TRIM6 TRIM6-TRIM34 TRIM65 TRIM67 TRIM7 TRIM71 TRIM72 TRIM8 TRIOBP TRIP12 TRIP4 TRIT1 TRMT1 TRMT10B TRMT112 TRMT5 TRMT6
TRMT61B TRMU TRNAU1AP TRNT1 TRPA1 TRPC4 TRPC4AP TRPC6 TRPM4 TRPM7 TRPT1 TRPV6 TRUB2 TSC1 TSC2 TSC22D1 TSC22D3 TSC22D4 TSEN15 TSEN54 TSG101 TSGA10 TSHR TSLIG1 TSLIG3A
TSLIG3C TSLP TSNARE1 TSPAN11 TSPAN13 TSPAN15 TSPAN31 TSPAN4 TSPAN5 TSPO TSPYL6 TSR1 TSR3 TSSK3 TST TSTD2 TTBK1 TTBK2 TTC13 TTC14 TTC17 TTC27 TTC28 TTC3 TTC31
TTC32 TTC33 TTC36 TTC38 TTC39A TTC39B TTC9C TTF2 TTI2 TTK TTL TTLL11 TTLL4 TTLL6 TTLL9 TTPA TTTY15 TTYH2 TUBA1B TUBA1C TUBA4A TUBA4B TUBA8 TUBB2A TUBB2B
TUBB4B TUBB6 TUBG1 TUBGCP2 TUBGCP3 TUBGCP4 TUBGCP5 TUBGCP6 TUFT1 TULP3 TUSC1 TUSC2 TUT1 TUT4 TUT7 TWF2 TWIST1 TWIST2 TXLNA TXLNG TXN TXNDC11 TXNDC15 TXNDC16 TXNDC9
TXNL4A TXNRD3 TYK2 TYMP TYSND1 TYW5 U2AF1 U2AF1L4 U2AF2 UAP1 UAP1L1 UBA2 UBA6 UBAC1 UBAC2 UBAC2-AS1 UBALD1 UBAP1 UBAP2 UBAP2L UBASH3B UBB UBC UBE2A UBE2C
UBE2D1 UBE2D2 UBE2D4 UBE2E1 UBE2E2 UBE2E3 UBE2H UBE2I UBE2J1 UBE2K UBE2L6 UBE2M UBE2N UBE2Q2 UBE2QL1 UBE2R2 UBE4B UBFD1 UBL3 UBN2 UBOX5 UBP1 UBQLN4 UBR4 UBR7
UBTF UBXN1 UBXN2A UBXN4 UCHL1 UCK2 UCKL1 UCN UCP1 UCP2 UEVLD UFM1 UFSP1 UFSP2 UGCG UGDH UGGT2 UGP2 UGT8 UHRF1 UHRF2 UIMC1 ULBP1 ULBP2 ULBP3
ULK2 ULK3 UNC13A UNC13B UNC45A UNC5B UNC5C UNC80 UNC93B1 UPF2 UPF3A UPK3A UPK3B UPP1 UQCC2 UQCC3 UQCC5 UQCR10 UQCR11 UQCRC2 UQCRQ URB1 URB1-DT URB2 URGCP
URM1 UROD UROS USH1G USO1 USP1 USP10 USP12 USP15 USP16 USP18 USP20 USP21 USP24 USP25 USP27X USP3 USP31 USP32 USP36 USP37 USP38 USP39 USP4 USP45
USP46 USP5 USP53 USP9X USPL1 UST UTF1 UTP11 UTP14A UTP18 UTP20 UTP25 UTP3 UTP4 UTS2R VAMP5 VANGL2 VASH1 VAT1 VAV2 VCAN VCF1 VCL VCPIP1 VDAC1
VDAC2 VDAC3 VDR VEGFB VEGFC VENTX VGLL2 VGLL3 VGLL4 VHL VIM VIPR2 VKORC1 VMA22 VMP1 VOPP1 VPS13A VPS13B VPS13C VPS13D VPS18 VPS26A VPS26B VPS28 VPS33A
VPS35 VPS36 VPS4B VPS53 VPS54 VPS8 VPS9D1 VRK1 VRK2 VRTN VSIG10 VSIG10L VSIG8 VSNL1 VSTM2A VSTM4 VSX1 VSX2 VTA1 VTN VWA1 VWA2 VWA3A VWA5B2 VWA8
VWC2 VWCE VWDE WAC WARS1 WASF1 WASF3 WASHC4 WASHC5 WASL WBP4 WDFY3 WDFY3-AS2 WDHD1 WDPCP WDR13 WDR18 WDR20 WDR25 WDR27 WDR3 WDR31 WDR33 WDR38 WDR4
WDR41 WDR45 WDR45B WDR5 WDR55 WDR59 WDR62 WDR7 WDR74 WDR82 WDR86 WDR89 WDR90 WDR93 WDR97 WDTC1 WFDC2 WFDC5 WHAMM WHAMMP3 WIF1 WIPF1 WIPF3 WNK1 WNK2
WNK4 WNT1 WNT10A WNT10B WNT3 WNT3A WNT9A WRAP73 WRNIP1 WSB1 WSB2 WTAP WTIP WWC1 WWC2 WWC2-AS2 WWC3 WWP2 XBP1 XKR3 XKR4 XKR6 XPA XPC XPNPEP1
XPNPEP3 XPO1 XPO5 XPO7 XRCC3 XRN2 XYLB XYLT2 YAE1 YAF2 YAP1 YARS1 YBEY YBX1 YBX3 YDJC YES1 YIF1A YIF1B YIPF3 YME1L1 YPEL1 YPEL2 YTHDF1 YTHDF2
YWHAZ YY1 YY1AP1 ZACN ZAR1 ZBED3 ZBED4 ZBED5 ZBTB1 ZBTB10 ZBTB14 ZBTB17 ZBTB18 ZBTB25 ZBTB26 ZBTB33 ZBTB35 ZBTB42 ZBTB44 ZBTB45 ZBTB48 ZBTB49 ZBTB5 ZBTB7B ZBTB8A
ZBTB8B ZC2HC1C ZC3H12A ZC3H12C ZC3H15 ZC3H18 ZC3H4 ZC3H6 ZC3H7B ZC3HAV1L ZCCHC12 ZCCHC18 ZCCHC2 ZCWPW1 ZDBF2 ZDHHC12 ZDHHC14 ZDHHC15 ZDHHC17 ZDHHC2 ZDHHC21 ZDHHC22 ZDHHC23 ZDHHC24 ZEB1
ZEB1-AS1 ZER1 ZFAND3 ZFAND6 ZFAT ZFC3H1 ZFHX2 ZFHX3 ZFHX4 ZFP1 ZFP30 ZFP36 ZFP36L1 ZFP36L2 ZFP37 ZFP62 ZFP64 ZFP69 ZFP69B ZFP82 ZFP91 ZFP91-CNTF ZFPL1 ZFPM2 ZFR
ZFTRAF1 ZFX ZFYVE16 ZFYVE21 ZFYVE26 ZFYVE28 ZFYVE9 ZG16 ZHX1 ZHX1-C8orf76 ZHX2 ZIC1 ZIC2 ZIC3 ZKSCAN2 ZKSCAN7 ZKSCAN8 ZMAT3 ZMAT5 ZMPSTE24 ZMYM3 ZMYM4 ZMYND11 ZMYND12 ZMYND15
ZNF10 ZNF135 ZNF136 ZNF141 ZNF142 ZNF146 ZNF148 ZNF155 ZNF160 ZNF169 ZNF181 ZNF202 ZNF215 ZNF219 ZNF22 ZNF22-AS1 ZNF224 ZNF234 ZNF236 ZNF24 ZNF250 ZNF252P ZNF252P-AS1 ZNF256 ZNF263
ZNF274 ZNF275 ZNF276 ZNF277 ZNF280A ZNF280B ZNF287 ZNF292 ZNF3 ZNF304 ZNF318 ZNF324 ZNF326 ZNF329 ZNF331 ZNF337 ZNF33A ZNF33B ZNF34 ZNF346 ZNF354B ZNF365 ZNF367 ZNF382 ZNF384
ZNF385B ZNF385D ZNF391 ZNF395 ZNF398 ZNF41 ZNF410 ZNF415 ZNF416 ZNF420 ZNF425 ZNF432 ZNF436 ZNF436-AS1 ZNF438 ZNF442 ZNF443 ZNF460 ZNF462 ZNF467 ZNF471 ZNF473CR ZNF48 ZNF480 ZNF490
ZNF497 ZNF500 ZNF503 ZNF503-AS2 ZNF511 ZNF512 ZNF513 ZNF514 ZNF518B ZNF521 ZNF524 ZNF527 ZNF529 ZNF542P ZNF544 ZNF554 ZNF555 ZNF563 ZNF564 ZNF565 ZNF566 ZNF567 ZNF568 ZNF569 ZNF57
ZNF570 ZNF571 ZNF573 ZNF575 ZNF581 ZNF582 ZNF584 ZNF589 ZNF593 ZNF594 ZNF598 ZNF607 ZNF614 ZNF615 ZNF616 ZNF620 ZNF621 ZNF623 ZNF627 ZNF630 ZNF639 ZNF641 ZNF646 ZNF652 ZNF655
ZNF667 ZNF668 ZNF670 ZNF670-ZNF695 ZNF672 ZNF677 ZNF687 ZNF689 ZNF692 ZNF696 ZNF697 ZNF7 ZNF700 ZNF703 ZNF704 ZNF710 ZNF721 ZNF740 ZNF750 ZNF75A ZNF764 ZNF768 ZNF77 ZNF770 ZNF772
ZNF778 ZNF780A ZNF780B ZNF781 ZNF783 ZNF785 ZNF786 ZNF787 ZNF791 ZNF792 ZNF799 ZNF8 ZNF800 ZNF804A ZNF81 ZNF813 ZNF816 ZNF816-ZNF321P ZNF821 ZNF823 ZNF829 ZNF83 ZNF836 ZNF837 ZNF84
ZNF843 ZNF850 ZNF860 ZNF880 ZNRD2 ZNRF2 ZNRF2P1 ZNRF2P2 ZP4 ZRANB2-AS1 ZSCAN1 ZSCAN12 ZSCAN2 ZSCAN22 ZSCAN25 ZSCAN29 ZSCAN9 ZSWIM6 ZSWIM8 ZW10 ZYG11A ZZZ3

Gene list: SUZ12_H1-hESC_hg19_1
